hypogonadotropic hypogonadism 7 with or without anosmia
Homo sapiens, GenCC gene-disease validity submissions

Identifier: MONDO:0007794

Genes (1):
- GNRHR (gonadotropin releasing hormone receptor): limited (autosomal dominant, Ambry Genetics); strong (autosomal recessive, Labcorp Genetics (formerly Invitae)) PMID:247756 PMID:250532; strong (autosomal recessive, PanelApp Australia) PMID:9371856 PMID:28348023
